GNF-PF-3832
Homo sapiens, DSigDB

Evidence: PubChem bioassay activity

Targets (22):
- PKM (pyruvate kinase M1/2): Potency 12.5893 uM
- TP53 (tumor protein p53): Potency 0.3981 uM; Potency 0.5012 uM
- HSP90AA1 (heat shock protein 90 alpha family class A member 1)
- GLP1R (glucagon like peptide 1 receptor): Potency 1.4125 uM
- TDP1 (tyrosyl-DNA phosphodiesterase 1): Potency 16.3601 uM; Potency 23.1093 uM
- TNFRSF10B (TNF receptor superfamily member 10b)
- MITF (melanocyte inducing transcription factor)
- GPR183 (G protein-coupled receptor 183)
- CASP3 (caspase 3)
- OPRM1 (opioid receptor mu 1)
- TNFSF10 (TNF superfamily member 10)
- MAPT (microtubule associated protein tau)
- SENP7 (SUMO specific peptidase 7)
- OPRD1 (opioid receptor delta 1)
- PAX8 (paired box 8)
- AGTR1 (angiotensin II receptor type 1): IC50 2.893 uM
- ESR1 (estrogen receptor 1)
- APLNR (apelin receptor): IC50_Mean 1.82 uM
- SENP8 (SUMO peptidase family member, NEDD8 specific)
- SENP6 (SUMO specific peptidase 6)
- NR5A1 (nuclear receptor subfamily 5 group A member 1)
- HCRTR1 (hypocretin receptor 1)
